Organism: Homo sapiens
Source: miEAA, miRTarBase mature

microRNAs (21):
hsa-miR-1-3p, hsa-miR-1184, hsa-miR-1288-5p, hsa-miR-1343-3p, hsa-miR-218-5p, hsa-miR-30d-5p, hsa-miR-378g, hsa-miR-4418, hsa-miR-4437, hsa-miR-4674, hsa-miR-484, hsa-miR-509-3-5p, hsa-miR-509-5p, hsa-miR-6513-3p, hsa-miR-6742-3p, hsa-miR-6783-3p, hsa-miR-6852-5p, hsa-miR-6890-3p, hsa-miR-7156-3p, hsa-miR-935, hsa-miR-939-3p

microRNA set: SRSF9
